gga-miR-12243-3p
Gallus gallus, miRDB v6.0

Method: targets predicted by MirTarget, scored from 50 to 100; a score above 80 is most likely real

Predicted targets, score 80 to 90 (178):
CLMN, GABRD, FOXO1, OSBPL6, BRD3, TFCP2L1, MPP6, SAMD12, TM9SF2, CACYBP, GPR141, MBNL3, ANKRD13A, SELENOI2, ZNRF2, LRFN2, ETF1, P4HB, KLF9, SNCA, ZC2HC1C, ATPSCKMT, CNOT8, RALB, SLC22A15,
NPY5R, HOMER1, MTMR9, KLF4, SMARCD1, C5orf22, CDAN1, GABRA3, ATXN1L, EPSTI1, MAP2K3, RBMS3, MOSPD2, SRPRB, ACOT6, MSRB3, ULK2, RERE, ANKRD52, BMT2, PIK3CG, CBP2C1, SMU1, ZBTB20, VSTM2A,
MAFK, GTF2I, TSG101, DPF3, GRIN3A, INO80D, VIPR1, GLI3, SMAD9, CYP2J19, ATF7IP, ISL1, TTC7A, ABHD12, PRKCB, SLC38A9, VGLL2, AP4S1, KNTC1, WDR31, PRSS35, FOXB1, ERC1, TSSC1, RC3H1,
ANKFN1L, ELFN1, SERTAD2, NPR3, GRIFIN, LOC418414, FEZ2, GABBR2, MED13L, ELFN2, EPCIP, CACNA2D1, RIN2, SPDL1, KCNJ4, SLC1A3, MORC4, GCC2, MIPOL1, PRELP, FBXL15, RASA1, PAPSS2, CHRNA7, LYAR,
BHLHE40, C6orf89, PCOLCE2, BCAP29, AUH, ATRNL1, SPATS2L, KAT6A, BLOC1S4, GAS7, KDM2A, CD200, FAM234B, EGF, PAIP2B, CEP350, CCNY, DYRK2, PRR14L, TNFAIP1, BIN1, SELENON, ANKRD13C, GJC2, LOC770883,
PDLIM5, FOXN3, ARID2, LSM11, NHSL2, PCSK1, VDAC1, CACNG3, SYN3, F2RL2, C1R, B4GALT1, HVCN1, CCDC170, ZMIZ1, USP38, ZNF367, ZDHHC18, GAPDH, SHANK2, EPHA8, EPGN, ZDHHC13, PLA2G4EL6, CHDH,
WDR43, KCNK9, SH2D4A, ZBTB34, SH3GLB1, ADAP2, TFAP2E, SLC25A37, PCMTD2, TASOR, GTF2A1, UBB, PTAR1, KMT5A, C2orf49, HMCN1, NKTR, EZR, MSN, CMC2, PTPN3, DLGAP5, MAST3, NTRK2, ZNF148,
CNR1, CHD1W, EHD3

Predicted targets, score 90 to 100 (90):
TMEM164, STX19, FZR1, PERPB, RBFOX1, PLXNA4, PRDM16, HAUS6, PAG1, SOX1, CLEC16A, DKK3, SOGA1, BROX, VDAC3, ADGRL2, BTF3, HTT, MAEL, PLEKHH1, MYCN, LGI2, DEFB4A, ZBTB44, BBTN2,
XKR6, CHSY3, PTPRT, MAP3K7CL, PRDM5, ZBTB43, SGK1, ZDHHC15, PLA2G12B, NIPAL4, LOC107055396, UBE2D3, TRMT9B, VAMP1, KCNJ6, LOC420965, FAM78A, CLDN14, HN1L, DCDC2, ONECUT2, CCDC186, ROCK2, SIN3B, EPHA5,
CREB3L1, FAM120C, WDR86, MXRA5, CD7, KCNS2, WDR33, AMMECR1, CASP2, GUCY1A2, ACBD3, SPINT1, LY6E, OXCT1, GUCY1B3, SMIM20, KPNA6, FAM155A, XPR1, GRIN1, UHRF2, HBP1, IAH1, TMEM201, NPTN,
ARFGAP1, PPP6R3, C11orf97, TRPS1, IGDCC3, RAB39A, RNF38, ZBTB26, PON1, ASIC1, CADM2, FRS3, SLC12A2, GAB2, KREMEN1

Transcript models since retired from RefSeq, score 80 or more (193):
XM_003642995, XM_004935124, XM_004935375, XM_004936202, XM_004937551, XM_004937554, XM_004937722, XM_004937723, XM_004937725, XM_004937731, XM_004937931, XM_004938375, XM_004938794, XM_004939071, XM_004939076, XM_004939933, XM_004939934, XM_004941619, XM_004941621, XM_004941992, XM_004944983, XM_004945336, XM_004945338, XM_004945340, XM_004946986,
XM_004946990, XM_004946993, XM_015272625, XM_015273238, XM_015273242, XM_015275714, XM_015275946, XM_015276045, XM_015276304, XM_015276310, XM_015277572, XM_015278293, XM_015278363, XM_015278375, XM_015278395, XM_015278509, XM_015278535, XM_015278653, XM_015278703, XM_015278743, XM_015278826, XM_015279338, XM_015279348, XM_015279349, XM_015279351,
XM_015279655, XM_015279656, XM_015280096, XM_015280152, XM_015280154, XM_015280157, XM_015280165, XM_015280166, XM_015280167, XM_015280168, XM_015280169, XM_015280175, XM_015280177, XM_015280178, XM_015280179, XM_015280180, XM_015280182, XM_015280480, XM_015280834, XM_015281144, XM_015281146, XM_015281639, XM_015281844, XM_015281845, XM_015281846,
XM_015282053, XM_015282247, XM_015282378, XM_015282854, XM_015283042, XM_015283054, XM_015283081, XM_015283399, XM_015283749, XM_015284116, XM_015284948, XM_015284958, XM_015284968, XM_015285129, XM_015285288, XM_015285289, XM_015285640, XM_015286157, XM_015286193, XM_015286758, XM_015286779, XM_015286784, XM_015286785, XM_015286786, XM_015286793,
XM_015286800, XM_015286882, XM_015286883, XM_015286885, XM_015286886, XM_015286887, XM_015286888, XM_015286890, XM_015286922, XM_015286924, XM_015287740, XM_015287741, XM_015287742, XM_015287743, XM_015288288, XM_015288290, XM_015288333, XM_015288338, XM_015288343, XM_015288465, XM_015288466, XM_015288579, XM_015288794, XM_015288799, XM_015288805,
XM_015288813, XM_015289967, XM_015290495, XM_015290496, XM_015290497, XM_015290532, XM_015290534, XM_015290535, XM_015290536, XM_015290537, XM_015290538, XM_015290539, XM_015290540, XM_015290541, XM_015292536, XM_015293052, XM_015293053, XM_015293054, XM_015293213, XM_015293232, XM_015293332, XM_015293641, XM_015294352, XM_015294589, XM_015294593,
XM_015294594, XM_015294595, XM_015294756, XM_015294760, XM_015294770, XM_015294772, XM_015295215, XM_015295220, XM_015296702, XM_015296773, XM_015296783, XM_015296784, XM_015296785, XM_015296786, XM_015296788, XM_015297085, XM_015297087, XM_015297107, XM_015297142, XM_015297810, XM_015298360, XM_015298976, XM_015299236, XM_015299441, XM_015299566,
XM_015299571, XM_015300049, XM_015300050, XM_015300150, XM_015300462, XM_015300463, XM_015302414, XM_015302418, XM_015302422, XM_015302424, XM_415545, XM_417344, XM_417347, XM_418494, XM_419550, XM_419968, XM_424482, XM_425553
